# increased aorta wall thickness

Organism: Mus musculus
Source: Mouse Genome Informatics, Mammalian Phenotype annotations of single-gene genotypes

increased depth of the part of the aorta that encloses the luminal space

Genes whose perturbation gives this phenotype (10):
- Fbn1 (fibrillin 1): Fbn1<tm1Hcd>/Fbn1<+> PMID:15546004
- Eln (elastin): Eln<tm1Dyl>/Eln<tm1Dyl> PMID:9607766
- Efemp2 (epidermal growth factor-containing fibulin-like extracellular matrix protein 2): Efemp2<tm1Dgen>/Efemp2<tm1Dgen> PMID:16478991; Efemp2<tm1.1Chu>/Efemp2<tm1.1Chu> PMID:26178373; Efemp2<tm1.1Chu>/Efemp2<+> PMID:26178373
- Tgfbr2 (transforming growth factor, beta receptor II): Tgfbr2<tm1.1Hcd>/Tgfbr2<+> PMID:24355923
- Mirc33: Mirc33<tm1.1Wtsi>/Mirc33<tm1.1Wtsi> PMID:30346946
- Ltbp4 (latent transforming growth factor beta binding protein 4): Ltbp4<Gt(E301B04)Wrst>/Ltbp4<Gt(E301B04)Wrst> PMID:25713297
- Cul3 (cullin 3): Cul3<tm1.1Arte>/Cul3<+> PMID:26286618
- Mus81 (MUS81 structure-specific endonuclease subunit): Mus81<tm1Esse>/Mus81<tm1Esse> PMID:17293478
- Tgfbr1 (transforming growth factor, beta receptor I): Tgfbr1<tm1.1Hcd>/Tgfbr1<+> PMID:24355923
- Lmna (lamin A): Lmna<tm1.1Bliu>/Lmna<tm1.1Bliu> PMID:32128409

Identifier: MP:0010996
Parent terms: is a abnormal aorta wall morphology
